Disease: autosomal recessive limb-girdle muscular dystrophy type 2I
Species: Drosophila melanogaster
Database: Alliance of Genome Resources disease annotations
Description: An autosomal recessive limb-girdle muscular dystrophy that has material basis in homozygous or compound heterozygous mutation in the gene encoding fukutin-related protein (FKRP) on chromosome 19q13.3.
Identifier: DOID:0110299
Synonyms: autosomal recessive limb-girdle muscular dystrophy 9; LGMD2I; LGMDR9; limb-girdle muscular dystrophy due to FKRP deficiency; limb-girdle muscular dystrophy-dystroglycanopathy, FRKP-related; limb-girdle muscular dystrophy-dystroglycanopathy, type C5
Parent terms: is a autosomal recessive limb-girdle muscular dystrophy
Evidence codes: IEA electronic annotation

Associated genes (1):
- CG15651 (uncharacterized protein): implicated via orthology, IEA based on FKRP (Hsa), Fkrp (Mmu)
